Organism: Homo sapiens
Source: Harmonizome dataset Reactome Pathways 2024
Set type: pathway
Association: protein-pathway associations from curated pathways
Measurement: association by literature curation

Genes (116):
- ACTB (actin beta)
- ACTG1 (actin gamma 1)
- ACTN1 (actinin alpha 1)
- ADAM19 (ADAM metallopeptidase domain 19)
- ADAM33 (ADAM metallopeptidase domain 33)
- AFDN (afadin, adherens junction formation factor)
- AGO1 (argonaute RISC component 1)
- AGO2 (argonaute RISC catalytic component 2)
- AGO3 (argonaute RISC catalytic component 3)
- AGO4 (argonaute RISC component 4)
- AMOT (angiomotin)
- ANG (angiogenin)
- ANGPTL4 (angiopoietin like 4)
- ARHGEF6 (Rac/Cdc42 guanine nucleotide exchange factor 6)
- BHLHE22 (basic helix-loop-helix family member e22)
- CADM1 (cell adhesion molecule 1)
- CADM2 (cell adhesion molecule 2)
- CADM3 (cell adhesion molecule 3)
- CD151 (CD151 molecule (Raph blood group))
- CDH1 (cadherin 1)
- CDH10 (cadherin 10)
- CDH11 (cadherin 11)
- CDH12 (cadherin 12)
- CDH13 (cadherin 13)
- CDH15 (cadherin 15)
- CDH17 (cadherin 17)
- CDH18 (cadherin 18)
- CDH19 (cadherin 19)
- CDH2 (cadherin 2)
- CDH24 (cadherin 24)
- CDH3 (cadherin 3)
- CDH4 (cadherin 4)
- CDH5 (cadherin 5)
- CDH6 (cadherin 6)
- CDH7 (cadherin 7)
- CDH8 (cadherin 8)
- CDH9 (cadherin 9)
- CLDN1 (claudin 1)
- CLDN10 (claudin 10)
- CLDN11 (claudin 11)
- CLDN12 (claudin 12)
- CLDN14 (claudin 14)
- CLDN15 (claudin 15)
- CLDN16 (claudin 16)
- CLDN17 (claudin 17)
- CLDN18 (claudin 18)
- CLDN19 (claudin 19)
- CLDN2 (claudin 2)
- CLDN20 (claudin 20)
- CLDN22 (claudin 22)
- CLDN23 (claudin 23)
- CLDN3 (claudin 3)
- CLDN4 (claudin 4)
- CLDN5 (claudin 5)
- CLDN6 (claudin 6)
- CLDN7 (claudin 7)
- CLDN8 (claudin 8)
- CLDN9 (claudin 9)
- COL17A1 (collagen type XVII alpha 1 chain)
- CRB3 (crumbs cell polarity complex component 3)
- CTNNA1 (catenin alpha 1)
- CTNNB1 (catenin beta 1)
- CTNND1 (catenin delta 1)
- DST (dystonin)
- F11R (F11 receptor)
- FBLIM1 (filamin binding LIM protein 1)
- FERMT2 (FERM domain containing kindlin 2)
- FLNA (filamin A)
- FLNC (filamin C)
- FOXF1 (forkhead box F1)
- HEYL (hes related family bHLH transcription factor with YRPW motif like)
- HOXC8 (homeobox C8)
- ILF3 (interleukin enhancer binding factor 3)
- ILK (integrin linked kinase)
- ITGA6 (integrin subunit alpha 6)
- ITGB1 (integrin subunit beta 1)
- ITGB4 (integrin subunit beta 4)
- JUP (junction plakoglobin)
- KRT14 (keratin 14)
- KRT5 (keratin 5)
- LAMA3 (laminin subunit alpha 3)
- LAMB3 (laminin subunit beta 3)
- LAMC2 (laminin subunit gamma 2)
- LIMS1 (LIM zinc finger domain containing 1)
- LIMS2 (LIM zinc finger domain containing 2)
- MOV10 (Mov10 RNA helicase)
- NECTIN1 (nectin cell adhesion molecule 1)
- NECTIN2 (nectin cell adhesion molecule 2)
- NECTIN3 (nectin cell adhesion molecule 3)
- NECTIN4 (nectin cell adhesion molecule 4)
- PALS1 (protein associated with LIN7 1, MAGUK p55 family member)
- PARD3 (par-3 family cell polarity regulator)
- PARD6A (par-6 family cell polarity regulator alpha)
- PARD6B (par-6 family cell polarity regulator beta)
- PARD6G (par-6 family cell polarity regulator gamma)
- PARVA (parvin alpha)
- PARVB (parvin beta)
- PATJ (PATJ crumbs cell polarity complex component)
- PLEC (plectin)
- PRDM8 (PR/SET domain 8)
- PRKCI (protein kinase C iota)
- PVR (PVR cell adhesion molecule)
- PXN (paxillin)
- RSU1 (Ras suppressor protein 1)
- SDK1 (sidekick cell adhesion molecule 1)
- SDK2 (sidekick cell adhesion molecule 2)
- SNAI1 (snail family transcriptional repressor 1)
- SOX10 (SRY-box transcription factor 10)
- SP1 (Sp1 transcription factor)
- TESK1 (testis associated actin remodelling kinase 1)
- TNRC6A (trinucleotide repeat containing adaptor 6A)
- TNRC6B (trinucleotide repeat containing adaptor 6B)
- TNRC6C (trinucleotide repeat containing adaptor 6C)
- VASP (vasodilator stimulated phosphoprotein)
- ZC3H12A (zinc finger CCCH-type containing 12A)
- ZEB2 (zinc finger E-box binding homeobox 2)

Gene list: Cell junction organization
A process that is carried out at the cellular level which results in the assembly, arrangement of constituent parts, or disassembly of a cell junction. A cell junction is a specialized region of connection between two cells or between a cell and the extracellular matrix. (Gene Ontology, GO_0034330)
Link: https://reactome.org/PathwayBrowser/#/R-HSA-446728
